Compound: methanamine hydrochloride
Species: Homo sapiens
Database: DSigDB
Evidence: text mining of abstracts

Genes named with it (3):
- AOC2 (amine oxidase copper containing 2): PMID 21145304, 22364027, 22547093, 22238597, 24503888, 21225644
- SHBG (sex hormone binding globulin): PMID 20025955, 22547093, 21322095, 23349812, 24503888, 20574584
- CFB (complement factor B): PMID 24640916, 24602912, 24108325, 23378113, 24048869, 22984139
